metoclopramide
Rattus norvegicus, DrugCentral

Targets (18):
- Htr3b (5-hydroxytryptamine receptor 3B): pKi 6.68; ion channel
- Adra2a (adrenoceptor alpha 2A): pIC50 5.11; gpcr
- Adra1b (adrenoceptor alpha 1B): pIC50 4.48; gpcr
- Htr1d (5-hydroxytryptamine receptor 1D): pIC50 5.11; gpcr
- Htr3a (5-hydroxytryptamine receptor 3A): pKi 6.68; ion channel
- Drd2 (dopamine receptor D2): pKi 6.98; gpcr
- Adra2c (adrenoceptor alpha 2C): pIC50 5.11; gpcr
- Adra1a (adrenoceptor alpha 1A): pIC50 4.48; gpcr
- Htr2b (5-hydroxytryptamine receptor 2B): pIC50 4.88; gpcr
- Adra1d (adrenoceptor alpha 1D): pIC50 4.48; gpcr
- Htr1f (5-hydroxytryptamine receptor 1F): pIC50 5.11; gpcr
- Htr1a (5-hydroxytryptamine receptor 1A): pIC50 5.11; gpcr
- Adra2b (adrenoceptor alpha 2B): pIC50 5.11; gpcr
- Htr2c (5-hydroxytryptamine receptor 2C): pIC50 4.88; gpcr
- Htr1b (5-hydroxytryptamine receptor 1B): pIC50 5.11; gpcr
- Htr2a (5-hydroxytryptamine receptor 2A): pIC50 4.88; gpcr
- Drd3 (dopamine receptor D3): pIC50 7.21; gpcr
- Htr4 (5-hydroxytryptamine receptor 4): pKi 6.05; gpcr
